GO term: tDNA binding
Species: Schizosaccharomyces pombe
Database: Gene Ontology annotations
Description: Binding to DNA sequences encoding transfer RNA.
Identifier: GO:0071443
Parent terms: is a sequence-specific double-stranded DNA binding
Aspect: molecular function
Evidence codes: IDA direct assay

Genes annotated directly (1):
- sfc6 (transcription factor TFIIIC subunit Sfc6): enables, IDA PMID:10906331
